Disease: popliteal pterygium syndrome
Species: Rattus norvegicus
Database: Rat Genome Database disease ontology annotations
Description: A syndrome characterized by abnormal development of the face, skin and genitals. Clinical expressions of the disease include cleft lip, with or without cleft palate, contractures of the lower extremities, abnormal external genitalia, syndactyly of fingers and/or toes, and a pyramidal skin fold over the hallux nail. It has material basis in mutations in the IRF6 gene on chromosome 1.
Identifier: DOID:0060055
Synonyms: cleft lip-palate, paramedian mucous cysts of the lower lip, popliteal pterygium, digital and genital anomalies; facio-genito-popliteal syndrome; faciogenitopopliteal syndrome; popliteal web syndrome; PPS
Parent terms: is a autosomal dominant disease; is a syndactyly; is a cleft palate; is a Urogenital Abnormalities; is a Lower Extremity Deformities, Congenital; is a Eye Abnormalities; is a cleft lip
Child terms with annotated genes: Bartsocas-Papas Syndrome 1 (1); Bartsocas-Papas Syndrome 2 (1)
Evidence codes: ISO sequence orthology; ISS sequence or structural similarity

Genes annotated directly (2):
- Ripk4 (receptor-interacting serine-threonine kinase 4): ISS from MouseDO
- Irf6 (interferon regulatory factor 6): ISO from CTD; ISO from OMIM; ISO from ClinVar PMID:12219090; 1 more

Further genes annotated to more specific terms (1):
- Chuk (component of inhibitor of nuclear factor kappa B kinase complex)
